Organism: Gallus gallus
Source: Gene Ontology annotations
Aspect: biological process
Evidence codes: ISS sequence or structural similarity

Genes annotated directly (2):
- EPHA5 (EPH receptor A5): involved in, ISS
- SCT (secretin): involved in, ISS

GO term: hippocampus development
The progression of the hippocampus over time from its initial formation until its mature state.
Identifier: GO:0021766
Synonyms: hippocampal formation development
Parent terms: is a animal gross anatomical part developmental process; part of pallium development; part of limbic system development
